# GOBP_NEGATIVE_REGULATION_OF_DOPAMINE_RECEPTOR_SIGNALING_PATHWAY

Organism: Homo sapiens
Source: MSigDB 2026.2.Hs, GO biological process

negative regulation of dopamine receptor signaling pathway

Members (5):
DRD2, PALM, PRKCA, PRKCB, RGS4

Exact source: GO:0060160
